osteochondrodysplasia
Drosophila melanogaster, Alliance of Genome Resources disease annotations

A bone development disease that results in defective development of cartilage or bone.

Identifier: DOID:2256
Synonyms: cartilage development disorder; chondrodystrophic myotonia; chondrodystrophy; congenital anomaly of cartilage; late onset spondyloepiphyseal dysplasia; late spondyloepiphyseal dysplasia
Parent terms: is a bone development disease; is a cartilage disease
Child terms with annotated genes: campomelic dysplasia (1); asphyxiating thoracic dystrophy (15); acheiropody (1); acrocapitofemoral dysplasia (1); atelosteogenesis (2); Boomerang dysplasia (1); brachyolmia (2); schneckenbecken dysplasia (1); omodysplasia (2); hypoparathyroidism-retardation-dysmorphism syndrome (2); Desbuquois dysplasia (2); hypertrichotic osteochondrodysplasia Cantu type (3); chondrodysplasia-pseudohermaphroditism syndrome (1); Leri-Weill dyschondrosteosis (1); Miura type epiphyseal chondrodysplasia (2); hypomyelinating leukodystrophy 26 (1); metaphyseal dysplasia (15); spondyloepimetaphyseal dysplasia (24); hypochondroplasia (2); achondrogenesis (2); pseudoachondroplasia (1); acromesomelic dysplasia (4); diaphyseal medullary stenosis with malignant fibrous histiocytoma (2); Ehlers-Danlos syndrome spondylodysplastic type 3 (1); microcephaly, short stature, and limb abnormalities (1); microcephaly-micromelia syndrome (1); progressive pseudorheumatoid arthropathy of childhood (1); Schwartz-Jampel syndrome 1 (1); Silverman-Handmaker type dyssegmental dysplasia (1); Wolcott-Rallison syndrome (1); CODAS syndrome (1); Beukes hip dysplasia (1); metaphyseal dysplasia-maxillary hypoplasia-brachydactyly syndrome (3); osteoglophonic dysplasia (2); parastremmatic dwarfism (2); Greenberg dysplasia (1); Saul-Wilson syndrome (1); otopalatodigital syndrome spectrum disorder (3); terminal osseous dysplasia (1); Schinzel type phocomelia (1); chondrodysplasia with joint dislocations gPAPP type (1); Ghosal hematodiaphyseal syndrome (1); spondyloepiphyseal dysplasia (9); spondylometaphyseal dysplasia (11); osteogenesis imperfecta (25); Ellis-Van Creveld syndrome (2); multiple epiphyseal dysplasia (3); thanatophoric dysplasia (3); cleidocranial dysplasia (20); acrodysostosis (2); diastrophic dysplasia (1); chondrodysplasia punctata (7); Caffey disease (1); Weissenbacher-Zweymuller syndrome (5); achondroplasia (9); Camurati-Engelmann disease (1); Microcephalic Osteodysplastic Primordial Dwarfism (1); Larsen Syndromes (2); Osteochondroma (4); Fibrous Dysplasia of Bone (3)
Evidence codes: IEA electronic annotation

Associated genes (22):
- Atf-2 (Activating transcription factor-2): implicated via orthology, IEA based on Atf2 (Mmu)
- babo (baboon): implicated via orthology, IEA based on Tgfbr1 (Rno)
- bap (bagpipe): implicated via orthology, IEA based on NKX3-2 (Hsa)
- Bgb (Big brother): implicated via orthology, IEA based on CBFB (Hsa)
- blp (black pearl): implicated via orthology, IEA based on PAM16 (Sce)
- botv (brother of tout-velu): implicated via orthology, IEA based on EXTL3 (Hsa)
- Bro (Brother): implicated via orthology, IEA based on CBFB (Hsa)
- Ccn (Ccn): implicated via orthology, IEA based on ccn2a (Dre)
- CG1409 (uncharacterized protein): implicated via orthology, IEA based on PAM16 (Sce)
- CG31637 (uncharacterized protein): implicated via orthology, IEA based on CHST3 (Hsa)
- CG31743 (uncharacterized protein): implicated via orthology, IEA based on CHST11 (Hsa)
- CG34367 (uncharacterized protein): implicated via orthology, IEA based on SHOX (Hsa)
- CG7218 (uncharacterized protein): implicated via orthology, IEA based on TAPT1 (Hsa)
- CG8230 (uncharacterized protein): implicated via orthology, IEA based on DYM (Hsa)
- CG9550 (uncharacterized protein): implicated via orthology, IEA based on CHST3 (Hsa)
- cher (cheerio): implicated via orthology, IEA based on FLNA (Hsa), FLNB (Hsa)
- Prestin (prestin): implicated via orthology, IEA based on SLC26A2 (Hsa)
- Rnf146 (Ring finger protein 146): implicated via orthology, IEA based on Rnf146 (Mmu)
- RyR (Ryanodine receptor): marker via orthology, IEA based on Ryr1 (Rno)
- tkv (thickveins): implicated via orthology, IEA based on BMPR1B (Hsa)
- trol (terribly reduced optic lobes): implicated via orthology, IEA based on HSPG2 (Hsa)
- Tsp (Thrombospondin): implicated via orthology, IEA based on COMP (Hsa)

Further genes annotated to more specific terms (165):
Agps, Alp1, Alp10, Alp11, Alp12, Alp2, Alp4, Alp5, Alp6, Alp7, Alp8, Alp9, arr, beta3GalTII, bnl, boca, btl, btv, CG14613, CG14995, CG15208, CG15701, CG15743, CG2852, CG31115,
CG31183, CG31678, CG3216, CG33061, CG33158, CG33934, CG3769, CG4239, CG43366, CG4364, CG46385, CG4887, CG4896, CG5004, CG5065, CG5276, CG5359, CG6938, CG7276, CG7457, Cog4, CrebA, csw, Cyp9f2, Ddr,
Ddrgk1, dlp, dnc, Dr, eIF6, Etl1, FarO, FIG4, frc, fz, Galphai, Galphao, Galphas, GlcAT-I, Gmap, Gnpat, grn, Gtpx, hd, HDAC6, hh, htl, iav, IFT43, IFT52,
in, Indy, Indy-2, Irk1, Irk3, KdelR, LBR, lili, lilli, Lon, Lrrk, Marcal1, Med, Mitf, Mtap, nan, NANS, nec, Nmnat, Oseg2, Oseg4, Oseg5, Oseg6, oxt, Papss,
Pcyt1, Pcyt2, Pdi, PEK, Pex5, Pex7, phu, Pisd, Pka-R1, Pkg21D, Plc21C, Plod, Plp, Pop1, put, Rab10, Rab8, rasp, rempA, rl, RpL10, RpL13, RpL3, run, RunxA,
RunxB, S1P, S2P, Sbds, Sec15, Sec20, Sec24CD, Sik3, slbo, sll, smal, sotv, Sox100B, Sox14, Sp1, SPARC, Spn42Da, Spn42Db, Spn42De, Spn43Aa, Spn43Ab, Spn43Ad, Spn53F, Spn77Bb, Spn77Bc,
Spn85F, Spred, Srp54k, Sur, Tak1, Takl1, Tbce, tld, tok, Trs20, ttv, Ufsp2, wg, Wnt2, Zip99C
